Organism: Homo sapiens
Source: Enrichr library Rummagene transcription factors
Set type: gene sets mined from supplementary tables of open-access papers
Resource: https://rummagene.com/

Genes (98):
TMEM9B TPT1P8 PDXK KCNV1 SPRED1 KCND2 SCN1A RTN4RL1 ZFAND2A ATRN SYNM PLAA SEZ6 NRXN1 PCSK2 KCNJ3 GPR155 MLKL FOXP4 LRRN1 PPFIA2 HS1BP3 TMEM179B NCOA7 P4HA2
TC2N GUF1 ERGIC3 DYNC1I1 SLC4A10 ILK TLN2 GRIA2 KCNAB1 DPP8 OLFM3 HACE1 ANKRD28 DGAT2 WDR7 RAB27B HIPK3 FXR1 SNCA OPCML HTR2A SLC2A13 MYCBP2 TRPC4 LRP1
CD69 ZDHHC21 CLTC VPS13D SMG1 KCNH5 ERC2 PRKCE EHBP1 SYT16 FILIP1 FRY NIN SPTAN1 SNRNP25 MYL6B UHMK1 ATP2A2 TM9SF3 DMXL2 SESN3 RHBDD1 COPE TMEM141 DNAJC6
GIGYF2 EDEM2 RASSF3 GRM5 ATP2B1 PNMA8A MGAT4C SPP1 ANK2 PFDN5 INPP4A ZMAT3 MED12L ADAMTS8 SCN2A ZNF277 TRIM44 BMPR2 ITFG1 TPT1 PCDH20 CSMD1 GCNT4

Gene set: PMC6070530-41398 2018 200 MOESM3 ESM.xlsx-regional Cluster PFC-MSC-age-bin 9 MSC
Study: PMC6070530
